# CUTC

Organism: Homo sapiens
Source: miEAA, NPInter mature

microRNAs (46):
- hsa-miR-548e-3p
- hsa-miR-3136-5p
- hsa-miR-539-5p
- hsa-miR-548c-3p
- hsa-miR-182-3p
- hsa-miR-9-3p
- hsa-miR-558
- hsa-miR-548x-3p
- hsa-miR-423-3p
- hsa-miR-487a-3p
- hsa-miR-130b-3p
- hsa-miR-181a-2-3p
- hsa-miR-548f-3p
- hsa-miR-31-3p
- hsa-miR-4290
- hsa-miR-132-3p
- hsa-miR-29b-2-5p
- hsa-miR-1182
- hsa-miR-1204
- hsa-miR-548d-3p
- hsa-miR-29c-3p
- hsa-miR-525-3p
- hsa-miR-2113
- hsa-miR-668-3p
- hsa-miR-544a
- hsa-miR-106a-3p
- hsa-miR-365a-3p
- hsa-miR-505-3p
- hsa-miR-15b-3p
- hsa-miR-205-3p
- hsa-miR-20a-3p
- hsa-miR-450b-3p
- hsa-miR-499a-3p
- hsa-miR-155-3p
- hsa-miR-2115-3p
- hsa-miR-3157-5p
- hsa-miR-22-3p
- hsa-miR-520a-3p
- hsa-miR-548a-3p
- hsa-miR-767-3p
- hsa-miR-100-3p
- hsa-miR-3065-3p
- hsa-miR-605-5p
- hsa-miR-23b-3p
- hsa-miR-29a-3p
- hsa-miR-655-3p
